connective tissue replacement
Rattus norvegicus, Gene Ontology annotations

The series of events leading to growth of connective tissue when loss of tissues that are incapable of regeneration occurs, or when fibrinous exudate cannot be adequately cleared.

Identifier: GO:0097709
Parent terms: is a tissue remodeling
Child terms with annotated genes: connective tissue replacement involved in inflammatory response wound healing (9)
Aspect: biological process
Evidence codes: ISO sequence orthology

Genes annotated directly: acts upstream of or within, ISO (9):
Abcg2 C20h6orf89 Eva1a Fabp1 Fam114a1 Fkrp Tsc2 Ugt1a1 Umod

Further genes annotated to more specific terms (8):
Ccdc92, Clec10a, F2r, Filip1l, Hif1a, Il1a, Lrrc25, Timp1
